Gene list: lethality during fetal growth through weaning
Species: Mus musculus (genes given as human orthologs)
Database: Harmonizome dataset MPO Gene-Phenotype Associations
Description: death anytime between the completion of organogenesis and weaning age (Mus: E14 to approximately 3 weeks of age) (Mammalian Phenotype Ontology, MP_0010832)
Link: http://www.informatics.jax.org/searches/Phat.cgi?id=MP:0010832
Set type: phenotype
Association: gene-phenotype associations from phenotyping studies of knockout mice
Measurement: association by various assays depending on phenotype

Genes (1648):
ABCA1 ABCA12 ABCA3 ABHD5 ABL1 ACADM ACAN ACE ACHE ACKR3 ACO1 ACTA1 ACTC1 ACTG1 ACTL6B ACTN4 ACVR1 ACVR2A ACVR2B ADA ADAM12 ADAM17 ADAM19 ADAM22 ADAM23
ADAMTS1 ADARB1 ADCY3 ADCY7 ADCYAP1 ADCYAP1R1 ADGRA2 ADGRB1 ADGRL2 ADK ADM ADRA2B ADRM1 AEBP1 AFF1 AFF4 AFG3L2 AGO2 AGPAT2 AGRN AGT AHI1 AHR AIMP2 AIP
AKAP6 AKT1 ALDH1A2 ALDH1A3 ALDH5A1 ALOX12B ALOXE3 ALPL ALX1 ALX3 ALX4 AMBRA1 AMER1 ANGPT2 ANGPTL4 ANK1 ANK2 ANK3 ANO1 ANO6 ANP32B AP3B1 AP3D1 APAF1 APC
APOB APRT AQP11 AQP2 ARAF ARF6 ARG1 ARHGAP1 ARHGAP35 ARHGAP5 ARID1A ARID5B ARIH2 ARL3 ARNT2 ARRDC3 ARX ASCL1 ASCL2 ASL ASS1 ASXL1 ASXL2 ATE1 ATF2
ATF4 ATF5 ATG16L1 ATG5 ATG7 ATG9A ATMIN ATN1 ATOH1 ATOX1 ATP1A2 ATP1A3 ATP1B2 ATP2A1 ATP2A2 ATP6V0A4 ATP7A ATP7B ATXN1L AVP AVPR2 AZIN1 B3GNT5 B4GALT1 B9D1
BACE1 BAG3 BAG6 BAHCC1 BARHL2 BARX1 BASP1 BAZ1B BBIP1 BBS4 BCL10 BCL11A BCL11B BCL2 BCL6 BCLAF1 BDKRB2 BDNF BHD BICC1 BIN1 BIRC6 BLM BLMH BMP1
BMP4 BMP7 BMPER BMPR2 BNC2 BPNT2 BRAF BRCA2 BRD1 BRD2 BRD4 BSCL2 BSG BSND BUB1 BUB1B C1GALT1 C1GALT1C1 CA4 CACNA1A CACNA1B CACNA1C CACNA1S CACNA2D2 CACNB1
CADPS CALCRL CALD1 CALR CANX CAPN2 CAPN5 CAPRIN1 CARD10 CARM1 CASK CASP3 CASP9 CASR CBFA2T2 CBFB CBL CBS CBX2 CBX3 CBX4 CBX5 CBY1 CC2D1A CCDC40
CCDC47 CCN1 CCN2 CCND1 CD247 CD274 CDK4 CDK5 CDK5RAP2 CDKN1C CDO1 CDON CDSN CEBPA CEBPB CEBPG CECR2 CELF1 CELF4 CELSR1 CELSR3 CERS3 CFC1 CFL1 CFL2
CFTR CHAT CHD2 CHD7 CHRD CHRNA1 CHRNA3 CHRNA4 CHRNA7 CHRNG CHST11 CHST14 CHUK CIAPIN1 CIC CIT CITED1 CITED2 CLCF1 CLCN7 CLDN1 CLDN5 CLDN7 CLEC16A CLEC1B
CLIP3 CLP1 CLPS CNBP CNGA2 CNGB1 CNPY3 CNR1 CNTFR CNTN1 COL10A1 COL11A1 COL12A1 COL17A1 COL19A1 COL1A1 COL1A2 COL27A1 COL2A1 COL3A1 COL4A1 COL4A2 COL5A2 COL7A1 COMMD3-BMI1
COP1 CPAP CPS1 CR1L CRB3 CREB1 CREB3L2 CREB5 CREBBP CRIM1 CRK CRKL CRLF1 CRPPA CSF1 CSF1R CSF2 CSNK1D CSRNP1 CSRP3 CST6 CTBP1 CTBP2 CTCF CTNNA2
CTNNB1 CTNNBIP1 CTSV CUL4B CUL7 CUX1 CXCL12 CXCL14 CXCR4 CYCS CYFIP2 CYLD CYP11A1 CYP11B1 CYP1A2 CYP24A1 CYP26A1 CYP26B1 CYP7A1 CYS1 DAAM1 DAB1 DACH1 DACT1 DAND5
DAZAP1 DBH DBT DBX1 DCC DCHS1 DCLRE1B DCX DDX17 DEAF1 DEFB1 DERL2 DGAT2 DGKD DHCR7 DHRS3 DHRS7B DICER1 DIO3 DISP1 DKK1 DLG1 DLG4 DLK1 DLL1
DLL3 DLX2 DLX5 DLX6 DMBX1 DMRT2 DMTF1 DNAAF2 DNAAF4 DNAH5 DNAJC6 DNASE2 DNM1 DNM2 DNM3OS DNMT3A DNMT3B DOCK1 DOK7 DPH1 DPP9 DPPA4 DRD1 DSCAM DSCAML1
DSG4 DST DUSP16 DUSP6 DVL2 DVL3 DYNC1H1 DYRK1A E2F3 E2F4 EBF2 EBF3 EBP ECE1 ECEL1 EDA EDARADD EDN1 EDN2 EDN3 EDNRA EDNRB EEF2 EFEMP2 EFNA5
EFNB1 EFNB2 EGFL7 EGFR EGLN1 EGR2 EGR3 EHD1 EIF2AK3 EIF2AK4 EIF2S1 EIF4E2 ELAVL1 ELF3 ELK3 ELN ELOVL1 ELOVL4 EMX2 EN1 EP300 EPAS1 EPC1 EPCAM EPHA3
EPO EPOR ERBB2 ERBB3 ERCC1 ERCC5 ERI1 ERRFI1 ESRRG ETS1 ETV5 EVC EVC2 EYA1 EYA4 EZR F10 F11R F2 F2R F2RL1 F3 F5 F7 F9
FAH FAM20A FAM20C FANCD2 FAT1 FAT4 FBLN1 FBN1 FBXL20 FBXO11 FBXO45 FBXW8 FEN1 FENDRR FERMT1 FERMT3 FES FEV FEZF1 FGF10 FGF18 FGF19 FGF3 FGF8 FGF9
FGFR1 FGFR2 FGFR3 FGFRL1 FGG FIGN FKBP1A FKBP8 FKRP FLG FLNA FLNB FLNC FLRT2 FLRT3 FLT4 FLVCR1 FMN1 FNDC3B FOS FOSL2 FOXA1 FOXA2 FOXB1 FOXC1
FOXC2 FOXD1 FOXE1 FOXF1 FOXF2 FOXG1 FOXI1 FOXI3 FOXJ1 FOXL1 FOXL2 FOXM1 FOXN1 FOXN4 FOXP1 FOXP2 FOXP3 FOXQ1 FRAS1 FREM2 FSHR FST FSTL1 FTO FUS
FUT8 FUZ FXR1 FZD2 FZD3 G3BP1 GAB1 GABBR1 GABPA GABRA1 GABRA2 GABRB3 GABRD GABRG2 GAD1 GAK GALC GAMT GAP43 GARS1 GAS1 GATA1 GATA2 GATA3 GATA4
GBA1 GBE1 GBX2 GCGR GCK GCM2 GDF1 GDF11 GDF6 GDNF GFI1B GFRA1 GFUS GGA1 GGA2 GGA3 GGCX GHR GIGYF2 GIT1 GJA1 GJA5 GJB2 GJB5 GLCE
GLG1 GLI2 GLI3 GLIS3 GLRA1 GLRB GLRX3 GLS GNAI2 GNAL GNAO1 GNAQ GNAS GNB1 GNB5 GNE GPC3 GPD2 GPHN GPI GPR4 GPRC5B GRB10 GRB2 GREM1
GRHL2 GRHL3 GRIA2 GRID2 GRIN1 GRIN2B GRIP1 GRK2 GSC GSK3B GSN GSX1 GSX2 GTF2A1 GTF2H5 GUCY1B1 GUSB GYS1 H3-3A HADHA HAGLR HAND2 HAP1 HAPLN1 HAT1
HBEGF HCN2 HDAC2 HDAC4 HDAC8 HECTD1 HEG1 HELLS HELT HERC2 HES1 HES7 HESX1 HEXIM1 HEY2 HGF HHAT HHEX HHIP HIC1 HIKESHI HIP1 HLTF HLX HMGB1
HMOX1 HMX1 HMX2 HMX3 HOPX HOXA1 HOXA13 HOXA2 HOXA3 HOXA5 HOXB1 HOXB2 HOXB3 HOXB4 HOXC13 HOXC4 HOXC8 HOXD3 HP HPGD HPS1 HS2ST1 HS3ST1 HS6ST1 HSD11B2
HSD17B2 HSD17B4 HSD3B7 HSF2 HSPA5 HSPG2 HTR2B HTR2C HTT HYAL2 HYDIN ID2 ID4 IFT140 IFT172 IFT25 IFT27 IFT38 IFT80 IFT88 IGF1 IGF1R IGF2 IGF2BP1 IGF2R
IHH IKBKB IKBKG IKZF1 IL6ST ILF3 ILK INHBA INHBB INKA1 INPP4A INPP5E INPPL1 INS INSM1 INSR INTU INVS IRF6 IRS1 ISL1 ISL2 ISLR2 ITGA3 ITGA6
ITGA8 ITGA9 ITGAV ITGB1 ITGB1BP1 ITGB2 ITGB3 ITGB4 ITGB8 ITPA ITPR1 JADE1 JAG2 JAK1 JAK2 JAM3 JARID2 JMJD6 JPH1 JUN JUP KAT2A KAT6A KAT6B KCMF1
KCNA1 KCNA2 KCNJ1 KCNJ10 KCNJ2 KCNN2 KCNQ2 KCNQ3 KDF1 KDM1A KDM2B KDM5A KDM6A KDM6B KDR KEAP1 KHDRBS1 KIDINS220 KIF14 KIF19 KIF1A KIF1B KIF26A KIF26B KIF2A
KIF5A KIF7 KIFAP3 KIRREL1 KIT KITLG KLF1 KLF2 KLF3 KLF4 KLF7 KMT2A KMT2B KMT2C KMT2E KMT5B KRT1 KRT10 KRT14 KRT16 KRT4 KRT5 KRT6B L1CAM L3MBTL3
LAMA2 LAMA3 LAMA4 LAMA5 LAMB2 LAMB3 LAMC1 LAMC2 LARGE1 LARP7 LATS1 LBR LBX1 LCP2 LDB3 LDHA LEF1 LEFTY1 LEFTY2 LFNG LGI1 LGI4 LGR4 LGR5 LHX1
LHX2 LHX3 LHX4 LHX5 LHX6 LHX8 LIF LIFR LIG1 LIG4 LIN28A LIPI LLGL1 LLGL2 LMAN1 LMF1 LMNA LMNB1 LMNB2 LMO4 LMO7 LMX1A LMX1B LNPK LOX
LPAR1 LPCAT1 LPIN1 LPL LPP LRP1 LRP2 LRP4 LRP5 LRP6 LRPAP1 LSR LTBP1 LTBP4 LUZP1 LY6E MAB21L2 MAD2L2 MADD MAEA MAF MAFB MAGEL2 MAGI2 MAGOH
MAML1 MAN1A2 MAP1B MAP3K1 MAP3K12 MAP3K4 MAP6 MAPK1 MAPK14 MAPK6 MAPK8IP3 MARCKS MARK2 MARK3 MBD5 MBOAT7 MBTD1 MC2R MCM4 MCPH1 MDFI MECOM MED31 MEF2A MEF2C
MEFV MEG3 MEGF8 MEIS1 MEN1 MEOX2 MESP2 MEST MET MEX3C MFN2 MFSD2A MGAT2 MGRN1 MIA3 MIR205 MITF MKS1 MLLT3 MMP14 MMUT MN1 MNT MNX1 MOCS1
MORC3 MORF4L1 MOSPD3 MRTFB MSI2 MSX1 MTA2 MTF1 MTF2 MTHFD2 MTM1 MUS81 MUSK MYB MYC MYCBP2 MYCN MYF5 MYF6 MYH10 MYH11 MYH6 MYL11 MYL2 MYMK
MYO5A MYOG MYT1 NABP2 NAGS NALCN NBEA NCOA6 NCOR1 NCOR2 NDN NDST1 NEB NEDD4 NEDD4L NEK1 NEK7 NEK8 NELL1 NEO1 NEUROD1 NEUROD4 NEUROG1 NEUROG2 NEUROG3
NF1 NFASC NFAT5 NFATC1 NFE2 NFE2L1 NFIA NFIB NFKBIA NGF NGFR NIPBL NKX1-1 NKX2-1 NKX2-2 NKX2-3 NKX3-2 NKX6-1 NLK NLRP3 NME1 NMNAT2 NODAL NOG NOS3
NOTCH2 NOTO NOVA1 NOVA2 NPAS3 NPEPPS NPHP3 NPHS1 NPHS2 NPM1 NPPC NPR2 NPR3 NPRL3 NR1D1 NR2F1 NR2F2 NR3C1 NR3C2 NR4A2 NR5A1 NRDC NRG1 NRG2 NRK
NRP1 NRP2 NRXN2 NRXN3 NSD2 NSDHL NTF3 NTN1 NTRK1 NTRK2 NTRK3 NUAK1 NUAK2 NUBP1 NUP50 NUP98 NXN OAT OCA2 OED OLIG2 OLIG3 ONECUT1 ORAI1 OS9
OSR1 OSR2 OTC OTP OTX1 OTX2 OVOL1 OXCT1 OXSR1 P2RY4 PAFAH1B1 PAK1IP1 PALLD PAM PARVA PATZ1 PAX2 PAX3 PAX4 PAX5 PAX6 PAX7 PAX8 PAX9 PBRM1
PBX1 PBX3 PC PCCA PCDH10 PCGF2 PCK1 PCSK1 PCSK6 PDE2A PDE4D PDGFA PDGFB PDGFC PDGFRA PDGFRB PDLIM7 PDPK1 PDPN PDS5A PDS5B PDX1 PEG3 PEPD PERP
PEX11B PEX13 PEX2 PEX5 PEX7 PFN1 PGM3 PHACTR4 PHC1 PHF13 PHF14 PHF2 PHF21A PHIP PHOX2A PHOX2B PIAS1 PIAS4 PICALM PIK3CA PIK3CB PIK3R1 PIKFYVE PIP4K2B PIP5K1C
PITPNA PITX1 PITX2 PKD1 PKD1L1 PKD2 PKDCC PKHD1 PKNOX1 PLAC1 PLAGL1 PLAGL2 PLCB1 PLCB4 PLEC PLEKHA1 PLOD3 PLP1 PLPPR4 PLVAP PLXNB2 PLXND1 PMP22 PNN PODXL
POLB POLR2A POMC POMGNT1 PON3 POR POSTN POU2F1 POU2F2 POU3F1 POU3F2 POU3F3 POU4F1 PPARG PPARGC1A PPARGC1B PPIA PPM1G PPM1K PPME1 PPP1R13L PPP1R15B PPP2R5D PRDM1 PRDM16
PRKAB1 PRKACA PRKCH PRKCI PRKD1 PRKDC PRKG1 PRMT3 PROC PROKR2 PROP1 PROS1 PROX1 PRRX1 PRSS8 PSAP PSEN1 PSIP1 PTBP2 PTCH1 PTF1A PTGER4 PTGES3 PTGS1 PTGS2
PTH1R PTHLH PTK2 PTK7 PTPN11 PTPN2 PTPN6 PTPN9 PTPRS PTRH2 PTS PURA PYGO2 QKI RABGEF1 RAD23B RAD50 RAD9B RAF1 RAI1 RAMP2 RANBP9 RAP1B RAPGEF2 RAPSN
RARA RASA3 RASSF9 RAX RB1 RB1CC1 RBL1 RC3H1 RC3H2 RCE1 RCOR1 RDH10 RECQL4 RELA RELN REN RERE RET RFNG RFX3 RFX4 RFX6 RGMB RGS10 RHBDF1
RICTOR RIF1 RIGI RIMS1 RIPK1 RIPK4 RIPPLY2 RIPPLY3 RLF RLN1 RND3 RNF4 ROBO1 ROBO2 ROBO3 ROCK1 ROR1 ROR2 RORA RPGRIP1L RPL27A RPL38 RPS7 RRAGA RSPO2
RTL1 RUNX1 RUNX1T1 RUNX2 RUNX3 RXRA RXRB RYBP RYK RYR1 RYR2 S1PR1 S1PR2 SAFB SALL1 SALL3 SALL4 SATB1 SATB2 SAV1 SBF1 SC5D SCARB1 SCG5 SCHIP1
SCN1A SCN1B SCN2A SCN4A SCN5A SCN8A SCN9A SCNN1A SCNN1B SCNN1G SCRIB SCUBE1 SDCCAG8 SEC23B SEC24B SEL1L SELENOP SEMA3A SEMA3C SEMA4C SENP1 SERP1 SERPINC1 SESTD1 SFN
SFTPA1 SFTPB SGPL1 SGPP1 SH2B1 SH2D3C SH3PXD2B SHANK2 SHH SHISA2 SHOX2 SHROOM3 SIK3 SIL1 SIM1 SIM2 SIN3B SIRT1 SIX1 SIX2 SIX3 SKI SLC11A2 SLC12A1 SLC12A2
SLC12A5 SLC17A5 SLC17A6 SLC18A2 SLC18A3 SLC19A1 SLC1A2 SLC20A1 SLC23A1 SLC23A2 SLC25A12 SLC26A3 SLC27A4 SLC2A2 SLC2A3 SLC30A4 SLC32A1 SLC34A1 SLC35C1 SLC35D1 SLC37A4 SLC39A4 SLC4A1 SLC4A2 SLC4A4
SLC5A3 SLC5A7 SLC6A4 SLC6A5 SLC6A9 SLC7A1 SLC7A10 SLC7A7 SLC9A1 SLCO2A1 SLIT2 SLITRK1 SLX4 SMAD1 SMAD2 SMAD7 SMARCA4 SMARCAD1 SMARCC2 SMC3 SMN1 SMOC1 SMPD3 SMTN SNAI2
SNAP25 SNAPIN SNRPN SNX27 SNX5 SOCS1 SOCS3 SOCS7 SOD2 SOS1 SOSTDC1 SOX10 SOX11 SOX18 SOX2 SOX3 SOX4 SOX5 SOX6 SOX9 SP2 SP3 SP4 SP7 SP8
SPEF2 SPEG SPEN SPI1 SPIN1 SPINK1 SPINK5 SPOP SPRY1 SPRY2 SPRY4 SPTA1 SPTAN1 SPTB SPTBN1 SRC SREBF1 SRSF10 SSBP2 SSBP3 SSR1 SSR3 ST14 STAC3 STAG1
STAR STAT3 STIM1 STK11 STK36 STK40 STRBP STUB1 STX1A STX1B STXBP1 STXBP3 SUCLA2 SUCO SULF2 SUMF1 SUMO1 SURF1 SV2A SYK SYNE1 SYNGAP1 SYNJ1 SYT1 TAB1
TAB2 TACC3 TAL1 TAPT1 TASP1 TBK1 TBP TBR1 TBX1 TBX10 TBX15 TBX18 TBX2 TBX22 TBX3 TBX5 TBXT TCEA1 TCF12 TCF15 TCF21 TCF3 TCF4 TCF7L1 TCF7L2
TCIRG1 TCOF1 TCTN1 TET2 TF TFAP2A TFAP2B TFCP2L1 TFPI TGFB1 TGFB2 TGFB3 TGFBR3 TGM1 TH THBD THOC1 THRA TIA1 TIAL1 TIE1 TIPARP TK1 TK2 TLE3
TLL1 TLX3 TMEM231 TMEM38B TMEM67 TMOD3 TMPRSS6 TMTC3 TNFAIP3 TNFRSF11B TNIP1 TNKS2 TNNI3 TNNT3 TNS3 TOMM5 TOP2B TOR1A TOR1AIP1 TP53 TP53BP2 TP63 TP73 TPH2 TPT1
TRAF2 TRAF3 TRAF6 TRIM71 TRIO TRIP11 TRIP13 TRPM6 TRPS1 TSC1 TSC2 TSHZ1 TSHZ3 TTC7A TTC8 TTL TUBB3 TULP3 TUT4 TWIST1 TWIST2 TWSG1 TYR TYRP1 UBC
UBE2L3 UBE3A UBE4B UBR3 UBR4 UNC13A UNC79 UNCX UOX UPK2 USF2 USP1 USP14 UTF1 VAC14 VAMP1 VAMP2 VAMP8 VANGL2 VAX1 VCAM1 VCP VEGFA VEGFC VEZF1
VGF VKORC1 VSX2 WASF1 WDPCP WDR1 WDR19 WNT1 WNT11 WNT2 WNT4 WNT5A WNT7B WNT9A WNT9B WT1 WWOX WWTR1 XDH XIRP2 XPNPEP1 XRCC2 XRCC4 XRCC5 YBX1
YWHAE YY1 ZBTB18 ZBTB7A ZEB1 ZFAND5 ZFHX3 ZFP36L2 ZFP57 ZFPM1 ZFPM2 ZFX ZIC1 ZIC2 ZIC3 ZIC4 ZIC5 ZMPSTE24 ZNF148 ZNF274 ZNF385A ZNF423 ZNRF3
